Organism: Homo sapiens
Source: Enrichr library PFOCR Pathways 2023
Set type: genes read from a pathway figure of a published paper
Resource: https://pfocr.wikipathways.org/

Genes (157):
RASA1, LRP5, FGFR4, CDK4, RET, MAX, CDKN2B, YAP1, RIT1, CCND2, HRAS, CSNK1E, TCF7L2, ARAF, SOS1, MET, MYCL, MNT, NF2, TGFBR1, KEAP1, PTPN14, SMAD4, JAK2, NRAS,
DKK2, TAOK3, MLXIPL, MDM4, KRAS, PDGFRA, FAT1, NOTCH3, MAP2K2, GSK3B, RNF43, NF1, MLXIP, E2F1, SPEN, IGF1R, CUL3, ERBB2, FGFR2, LATS1, RPTOR, DKK1, KIT, MAPK1, CTNNB1,
NOTCH2, MTOR, TAOK1, CCNE1, MYC, ZNRF3, NTRK1, AMER1, CDKN2A, RPS6KA3, PIK3R2, MLX, SFRP4, WWC1, TLE3, TP53, TEAD2, SFRP5, PSEN2, FAT3, SFRP1, ABL1, INPP4B, AKT2, CRB2,
CDKN1B, MXD4, SAV1, STK4, TSC1, SMAD2, STK3, FAT4, KAT2B, CCND1, RAC1, WIF1, AKT1, DKK4, NOTCH4, CBL, AXIN1, PTEN, MYCN, NCOR2, TLE2, LATS2, FGFR1, MXD3, RB1,
ACVR1B, MAP2K1, SMAD3, DKK3, CCND3, CUL1, RHEB, TSC2, MDM2, CDK6, APC, ERBB3, STK11, MXI1, ERRFI1, PIK3R1, AXIN2, RAF1, BRAF, ATM, CNTN6, ACVR2A, TAOK2, MXD1, DNER,
PTPN11, TAFAZZIN, TCF7, CRB1, CREBBP, NOTCH1, CDKN1A, JAG2, MAML3, TLE1, TGFBR2, FLT3, ARRDC1, FBXW7, MGA, PPP2R1A, TLE4, EGFR, NCOR1, DCHS2, DCHS1, KDM5A, NFE2L2, ALK, ERBB4,
EP300, CSNK1D, ROS1, RICTOR, FGFR3, FAT2, CCN3

Gene list: PMC6295312 F1
Study: PMC6295312
